# regulation of cellular response to iron ion starvation

Organism: Candida tropicalis MYA-3404
Source: Gene Ontology annotations
Aspect: biological process
Evidence codes: IEA electronic annotation

Any process that modulates the frequency, rate or extent of cellular response to iron ion starvation.

Genes annotated directly (1):
- SEF1 (Sef1p): acts upstream of or within, IEA

Identifier: GO:1901966
Parent terms: is a regulation of response to nutrient levels; is a regulation of cellular response to stress
Regulates: regulates cellular response to iron ion starvation
